GO term: integrator complex
Species: Macaca mulatta
Database: Gene Ontology annotations
Description: A protein complex that stably associates with the C-terminus of RNA polymerase II and mediates 3'-end processing of small nuclear RNAs generated by RNA polymerase II.
Identifier: GO:0032039
Parent terms: is a nuclear protein-containing complex
Aspect: cellular component
Evidence codes: IBA biological aspect of ancestor; IEA electronic annotation

Genes annotated directly (2):
- INTS6L (integrator complex subunit 6 like): part of, IBA
- SAGE1 (sarcoma antigen 1): part of, IBA

Genes annotated directly: part of, IEA; IBA (4):
INTS12, INTS7, INTS10, INTS9

Genes annotated directly: part of, IEA (6):
INTS3, INTS11, PPP2R1A, NIPBL, SEM1, INTS14

Genes annotated directly: part of, IBA; IEA (8):
INTS4, INTS5, INTS15, INTS1, INTS8, INTS6, INTS2, INTS13
